COX6A2 (Homo sapiens): relations recorded in MSigDB transcription factor motif sets

COX6A2 has its expression controlled by MEF2A; REPIN1; TCF3; ZEB1.